Gene set: Intracellular Amino Acid Homeostasis (GO:0080144)
Species: Homo sapiens
Database: Enrichr library GO Biological Process 2026
Set type: genes annotated to a Gene Ontology biological process
Resource: http://www.geneontology.org/

Genes (10):
GLS, KCTD7, TPP2, NAGS, SLC66A1, SLC38A3, SLC1A4, NR1H4, SLC1A2, SLC1A5
